Regulator (lncRNA or gene): LINC-ROR (long independently transcribed non-coding RNA, regulator of reprogramming)
Species: Homo sapiens
Database: LncTarD

Positively regulated targets (22):
- ABCB1 (ATP binding cassette subfamily B member 1): Osteosarcoma, ceRNA(miR-153-3p), chemoresistance(+);cell proliferation(+);cell migration(+);cell invasion(+); PMID 31539112
- ABCC1 (ATP binding cassette subfamily C member 1 (ABCC1 blood group)): Gastric cancer, chemoresistance(+); PMID 32019330
- ARF6 (ARF GTPase 6): Triple-receptor negative breast cancer, ceRNA(miR-145-5p), cell invasion(-); PMID 25253741
- DUSP7 (dual specificity phosphatase 7): Breast cancer, cell growth(+);ERK/MAPK signaling pathway(+); PMID 29041978
- FGF2 (fibroblast growth factor 2): Atherosclerosis, ceRNA(miR-373-4p), cell proliferation(+);cell migration(+); PMID 31629816
- FSCN1 (fascin actin-bundling protein 1): Lung adenocarcinoma, ceRNA(miR-145), chemoresistance(+);epithelial to mesenchymal transition(+); PMID 28388536
- LMNB2 (lamin B2): Esophageal cancer, cell proliferation(+);cell migration(+); PMID 33312362
- MDM2 (MDM2 proto-oncogene): Esophagus squamous cell carcinoma, sponge, cell viability(+);cell proliferation(+);apoptosis process(-); PMID 31541467
- MIR205 (microRNA 205): Breast cancer, chemoresistance(+);cell invasion(+); PMID 28063065
- MST1 (macrophage stimulating 1): Hypoxia/reoxygenation injury of cardiomyocytes, ceRNA(miR-138), cell injury(+); PMID 32240614
- MUC1 (mucin 1, cell surface associated): Triple-receptor negative breast cancer, ceRNA(miR-145), cell invasion(+);cell metastasis(+); PMID 29673594
- NANOG (Nanog homeobox): Pancreatic cancer, ceRNA(miR-145), cell proliferation(+);cell invasion(+);tumorigenesis(+); Gastric cancer, cell proliferation(+);cell invasion(+);cell stemness(+); PMID 26636540, 27602437
- PKM (pyruvate kinase M1/2): Pancreatic carcinoma, chemoresistance(+);cell autophagy(+); PMID 27785603
- POU5F1 (POU class 5 homeobox 1): Gastric cancer, cell proliferation(+);cell invasion(+);cell stemness(+); PMID 27602437
- RAD18 (RAD18 E3 ubiquitin protein ligase): Hepatocellular carcinoma, ceRNA(miR-145), radioresistance(+);DNA repair(+); PMID 29559320
- SOX2 (SRY-box transcription factor 2): Gastric cancer, cell proliferation(+);cell invasion(+);cell stemness(+); PMID 27602437
- SOX9 (SRY-box transcription factor 9): Esophagus squamous cell carcinoma, ceRNA(miR-15b;miR-33a;miR-129;miR-145;miR-206), cell proliferation(+);cell motility(+);chemoresistance(+);self-renewal(+); PMID 29237490
- TESC (tescalcin): Cancer, histone modification, tumorigenesis(+);cell growth(+);cell metastasis(+); PMID 26169368
- TIMP3 (TIMP metallopeptidase inhibitor 3): Breast cancer, transcriptional regulation, cell growth(+); PMID 33653378
- TWIST1 (twist family bHLH transcription factor 1): Hepatocellular carcinoma, chemoresistance(+); PMID 33760121
- VEGFA (vascular endothelial growth factor A): Renal cell carcinoma, ceRNA(miR- 206), cell proliferation(+);cell migration(+);cell invasion(+); PMID 31485634
- ZEB2 (zinc finger E-box binding homeobox 2): Breast cancer, ceRNA(miR-205), chemoresistance(+);epithelial to mesenchymal transition(+); PMID 24922071, 28063065

Negatively regulated targets (12):
- let-7b-5p: Atherosclerosis, oxidative metabolic process(+); PMID 34589524
- let-7family: Pancreatic ductal adenocarcinoma, sponge, cell proliferation(+);cell invasion(+);cell stemness(+); PMID 28580169
- FLNB (filamin B): Ovarian cancer, ceRNA(miR-145), epithelial to mesenchymal transition(-); PMID 31829305
- miR-124: Pancreatic carcinoma, sponge, chemoresistance(+);cell autophagy(+); PMID 27785603
- MIR145 (microRNA 145): Colon cancer, cancer progression(+); Colorectal cancer, radioresistance(+);cell proliferation(+); Endometrial cancer, sponge, cell differentiation(-); PMID 27071407, 27696511, 24589415
- miR-133: Cardiovascular system disease, sponse, cell growth(+); PMID 30188595, 27082978
- KMT2A (lysine methyltransferase 2A): Breast cancer, cell growth(+); PMID 33653378
- NF2 (NF2, moesin-ezrin-radixin like (MERLIN) tumor suppressor): Colorectal cancer, ceRNA(miR-223-3p), cell proliferation(+);cell invasion(+); PMID 32196591
- MIR206 (microRNA 206): Osteosarcoma, sponge, cell proliferation(+);cell invasion(+);cell migration(+); PMID 30565392
- IL-1beta: Hepatocellular carcinoma, inflammatory response(-); PMID 31106535
- TP53 (tumor protein p53): Renal cell carcinoma, prognosis(-);cell proliferation(+); Colorectal cancer, cell proliferation(+); PMID 29039528, 27696511, 28216611
- KLF4 (KLF transcription factor 4): Malignant glioma, cell proliferation(-);self-renewal(-); PMID 25651893

Targets reported both ways (3):
- MYC (MYC proto-oncogene, bHLH transcription factor): Renal cell carcinoma, prognosis(-);cell proliferation(+); Cancer, RNA stability, cell proliferation(+);tumorigenesis(+); PMID 29039528, 26656491
- ZEB1 (zinc finger E-box binding homeobox 1): Breast cancer, chemoresistance(+);cell invasion(+); Urinary bladder cancer, transcriptional regulation, cell proliferation(+);cell migration(+);epithelial to mesenchymal transition(+); Pancreatic cancer, epithelial to mesenchymal transition(+); PMID 28063065, 28463831, 26898939
- PROM1 (prominin 1): Gastric cancer, cell proliferation(+);cell invasion(+);cell stemness(+); Malignant glioma, cell proliferation(-);self-renewal(-); PMID 27602437, 25651893

Targets, other relation (2):
- HNRNPD (heterogeneous nuclear ribonucleoprotein D): Cancer, interact with protein, cell proliferation(+);tumorigenesis(+); PMID 26656491
- PTBP1 (polypyrimidine tract binding protein 1): Cancer, interact with protein, cell proliferation(+);tumorigenesis(+); PMID 26656491
